# chromosome localization to nuclear envelope involved in homologous chromosome segregation

Organism: Mus musculus
Source: Gene Ontology annotations
Aspect: biological process
Evidence codes: IBA biological aspect of ancestor; IMP mutant phenotype

The directed movement of a chromosome to the nuclear envelope that contributes to homologous chromosome segregation and precedes synapsis.

Genes annotated directly (1):
- Kash5 (KASH domain containing 5): acts upstream of or within, IMP (occurs in spermatocyte) PMID:24062341 | involved in, IBA

Further genes annotated to more specific terms (14):
Fbxo47, Mei1, Cep63, Ube2b, Majin, Rad21l, Atm, Terb1, Spo11, Terf1, Sun1, Mlh1, Terb2, Spdya

Identifier: GO:0090220
Synonyms: chromosome localisation to nuclear envelope involved in homologous chromosome segregation
Parent terms: is a chromosome localization; part of homologous chromosome segregation
Child terms with annotated genes: meiotic telomere clustering (15)
